# Merkel cell carcinoma

Organism: Caenorhabditis elegans
Source: Alliance of Genome Resources disease annotations
Evidence codes: IEA electronic annotation

A skin carcinoma that is characterized by the presence of a trabecular glandular architectural pattern.

Associated genes (2):
- egl-15 (Myoblast growth factor receptor egl-15;receptor protein-tyrosine kinase): marker via orthology, IEA based on FGFR3 (Hsa)
- F39H12.3 (RIIa domain-containing protein): marker via orthology, IEA based on SPA17 (Hsa)

Identifier: DOID:3965
Synonyms: Merkel cell cancer; Merkel cell tumor; Merkle tumors; trabecular adenocarcinoma; trabecular carcinoma
Parent terms: is a neuroendocrine carcinoma; is a skin carcinoma; is a Polyomavirus Infections; is a Tumor Virus Infections
